# histone H4K12 deacetylase activity, hydrolytic mechanism

Organism: Rattus norvegicus
Source: Gene Ontology annotations
Aspect: molecular function
Evidence codes: ISO sequence orthology

Catalysis of the reaction: histone H4 N6-acetyl-L-lysine (position 12) + H2O = histone H4 L-lysine (position 12) + acetate. This reaction represents the removal of an acetyl group from lysine at position 12 of the histone H4 protein.

Genes annotated directly (1):
- Sirt1 (sirtuin 1): enables, ISO

Identifier: GO:0140937
Synonyms: histone deacetylase activity (H4-K12 specific); histone H4-K12 deacetylase activity
Parent terms: is a histone H4K deacetylase activity; is a histone deacetylase activity, hydrolytic mechanism
